delta beta-thalassemia
Homo sapiens, Alliance of Genome Resources disease annotations

A beta thalassemia that is characterized by decreased or absent synthesis of both the delta- and beta-globin chains, which leads to a compensatory increase in fetal gamma-chain synthesis. This disorder results in a microcytic anemia that is clinically mild.

Identifier: DOID:0080773
Synonyms: delta/beta thalessemia; DELTA-PLUS-THALASSEMIA
Parent terms: is a autosomal dominant disease; is a beta thalassemia; is a Delta-Thalassemia
Evidence codes: IAGP association of genotype and phenotype

Associated genes (3):
- HBB (hemoglobin subunit beta): implicated, IAGP
- HBG1 (hemoglobin subunit gamma 1): implicated, IAGP
- HBG2 (hemoglobin subunit gamma 2): implicated, IAGP
